Organism: Homo sapiens
Source: TFLink, small- and large-scale evidence (part 2 of 2)

Targets, continued:
MIB2, MICAL1, MICAL2, MICAL3, MICALL1, MICU2, MIDEAS, MIEF2, MIER1, MIF, MIF4GD, MINPP1, MIS18A, MITD1, MITF, MIX23, MKLN1, MKNK1, MKNK2, MKRN2, MKRN2OS, MKS1, MLF2, MLH3, MLIP,
MLLT3, MLPH, MLX, MLXIPL, MMP15, MMP24OS, MMRN2, MMS19, MN1, MNAT1, MNT, MNX1, MOAP1, MOB2, MOK, MON1A, MON2, MORC2, MORC4, MOSPD3, MOV10L1, MPC1, MPC2, MPHOSPH9, MPLKIP,
MPP3, MPP7, MPPE1, MPST, MRC2, MRE11, MRM2, MRNIP, MROH6, MRPL13, MRPL16, MRPL19, MRPL20, MRPL30, MRPL32, MRPL33, MRPL34, MRPL39, MRPL40, MRPL44, MRPL53, MRPS11, MRPS23, MRPS26, MRPS30,
MRPS33, MRPS34, MRPS7, MRRF, MRS2, MRTFA, MRTFB, MS4A13, MS4A7, MSANTD3, MSH5, MSH6, MSL1, MST1, MSTO1, MSX1, MT1H, MTA1, MTA3, MTAP, MTBP, MTCH1, MTCL1, MTF2, MTFR1,
MTFR1L, MTHFD1, MTHFD2L, MTHFR, MTIF2, MTIF3, MTMR1, MTMR14, MTMR2, MTMR3, MTMR4, MTMR7, MTMR9, MTNAP1, MTOR, MTPAP, MTPN, MTR, MTRES1, MTREX, MTRF1L, MTURN, MTUS1, MUC15, MUC17,
MUC21, MUC6, MUCL1, MVB12A, MVB12B, MVP, MX1, MX2, MXD1, MXRA7, MXRA8, MYBPC1, MYCL, MYDGF, MYEF2, MYH11, MYH9, MYL11, MYL12A, MYL12B, MYL4, MYLK, MYNN, MYO15A, MYO15B,
MYO18A, MYO1A, MYO1C, MYO1D, MYO1F, MYO1G, MYO3A, MYO5B, MYO5C, MYO9A, MYOCD, MYOM2, MYOM3, MYSM1, MYT1L, MZF1, MZT2A, MZT2B, N4BP1, N4BP2L2, NAA20, NAA25, NAA30, NAA35, NAA60,
NAALADL2, NAB1, NACA, NADK, NADSYN1, NAF1, NAGK, NAGLU, NALCN, NANS, NAPA, NAPSA, NARF, NASP, NAT1, NAV3, NBEAL2, NBPF1, NBPF3, NBPF9, NCAM1, NCAPD2, NCAPD3, NCAPG2, NCDN,
NCEH1, NCK1, NCKAP5L, NCLN, NCOA1, NCOA4, NCOR1, NCOR2, NCR1, NCS1, NDC1, NDE1, NDEL1, NDRG1, NDRG2, NDRG4, NDST4, NDUFA11, NDUFA6, NDUFA9, NDUFAF1, NDUFB1, NDUFB3, NDUFB8, NDUFB9,
NDUFC1, NDUFC2, NDUFC2-KCTD14, NDUFS2, NDUFS3, NDUFS7, NECAB3, NEDD4, NEDD4L, NEDD8, NEDD8-MDP1, NEFL, NEK2, NEK3, NEK5, NEK6, NEK9, NELFCD, NEU1, NEURL1, NEXN, NFAT5, NFATC2, NFATC4, NFE2,
NFE2L2, NFE2L3, NFIC, NFIL3, NFIX, NFKB2, NFKBIB, NFKBIL1, NFS1, NFU1, NGFR, NHEJ1, NHERF1, NHERF2, NHERF4, NHLRC3, NHS, NHSL1, NHSL2, NIBAN1, NIF3L1, NIM1K, NIN, NINJ1, NINL,
NIPAL2, NIPAL3, NIPSNAP1, NIPSNAP3B, NISCH, NKAIN1, NKAIN2, NKAP, NKAPD1, NKD2, NKIRAS2, NKX2-3, NLGN1, NLRC5, NLRP1, NLRP5, NLRX1, NME1, NME2, NME4, NME5, NMNAT1, NMNAT3, NOL12, NOL4,
NOL9, NOLC1, NONO, NOP2, NOP56, NOS1, NOS1AP, NOSIP, NOSTRIN, NOTUM, NOX1, NOX3, NOXO1, NPAS2, NPAS3, NPAS4, NPC1, NPC2, NPDC1, NPFF, NPHP1, NPHP4, NPHS1, NPL, NPLOC4,
NPNT, NPR3, NPTN, NPY, NQO1, NR0B1, NR0B2, NR1D2, NR1H2, NR2C1, NR2E1, NR3C2, NR4A1, NR4A2, NR4A3, NRBF2, NRBP1, NRDC, NRDE2, NRF1, NRG4, NRL, NRN1L, NRP1, NSA2,
NSD2, NSFL1C, NSMCE1, NSMCE4A, NSMF, NSUN2, NSUN3, NSUN4, NT5C2, NT5C3B, NT5DC2, NT5E, NT5M, NTAN1, NTHL1, NTN3, NTN4, NTNG2, NTPCR, NUAK1, NUB1, NUBPL, NUCB2, NUDT10, NUDT11,
NUDT12, NUDT17, NUDT22, NUDT7, NUF2, NUMA1, NUMB, NUMBL, NUP107, NUP205, NUP210L, NUP214, NUP43, NUP62, NUSAP1, NUTM2B, NVL, NXPH1, NXPH4, NYX, OAT, OBSL1, OCIAD2, OCLN, OCRL,
ODAD1, ODAD2, ODAD4, ODR4, OFD1, OGA, OGDH, OGFOD1, OGFOD2, OGFOD3, OGFR, OLA1, OLFM1, OLIG2, OPALIN, OPCML, OPRPN, OPTN, OR13J1, OR14J1, OR1E2, OR2Y1, OR4F15, OR5H2, OR9I1,
ORAI2, ORC4, ORC5, ORMDL1, ORMDL3, OS9, OSBP2, OSBPL10, OSBPL2, OSBPL3, OSBPL5, OSBPL8, OSBPL9, OSGIN2, OSTM1, OTOP3, OTUD3, OTUD4, OTUD7B, OVOL1, OVOL2, OXCT1, OXSM, OXSR1, OXT,
P2RX2, P2RX4, P2RX7, P2RY6, P3H1, P4HA2, P4HTM, PA2G4, PAAF1, PABPC1L, PABPC4, PACRG, PACS1, PACS2, PACSIN1, PACSIN2, PACSIN3, PADI2, PADI4, PAF1, PAFAH1B3, PAFAH2, PAGE2B, PAGE3, PAH,
PAICS, PALD1, PALM, PALS1, PAN2, PANK1, PANK2, PAOX, PAPSS2, PAQR4, PAQR5, PAQR9, PARL, PARN, PARP1, PARP16, PARP6, PARP8, PARVB, PARVG, PATL2, PAWR, PAX9, PAXBP1, PAXIP1,
PBX1, PBXIP1, PC, PCBD1, PCBP2, PCBP3, PCBP4, PCCA, PCCB, PCDH1, PCDH12, PCDH8, PCF11, PCGF6, PCID2, PCK1, PCLAF, PCLO, PCM1, PCMTD2, PCNX1, PCNX2, PCNX3, PCP4, PCSK9,
PCYOX1, PCYT1A, PDCD10, PDCD11, PDCD2L, PDCD5, PDCD6, PDCL3, PDE11A, PDE12, PDE1A, PDE4B, PDE4D, PDE6B, PDE6D, PDE6G, PDGFA, PDGFB, PDGFC, PDGFD, PDGFRL, PDHB, PDIA2, PDIA6, PDK2,
PDLIM1, PDLIM4, PDLIM7, PDPN, PDPR, PDXK, PDZD2, PDZD9, PEBP1, PECAM1, PELI3, PEMT, PEPD, PER1, PER2, PEX5, PFAS, PFDN5, PFKFB2, PFKFB3, PFKM, PFKP, PGAM1, PGAM5, PGAP1,
PGAP2, PGAP3, PGAP4, PGAP6, PGD, PGLS, PGM1, PGM3, PGM5, PGRMC1, PGS1, PHACTR2, PHACTR3, PHC1, PHC3, PHF11, PHF19, PHF21A, PHF21B, PHF23, PHF3, PHF8, PHIP, PHLDA3, PHLDB1,
PHLDB2, PHLDB3, PHTF1, PHTF2, PHYKPL, PI4KA, PI4KB, PIANP, PICALM, PIDD1, PIEZO2, PIGB, PIGC, PIGL, PIGN, PIGP, PIGQ, PIGS, PIGT, PIH1D2, PIK3C2A, PIK3C2B, PIK3CD, PIK3R1, PIK3R5,
PILRB, PIN1, PINK1, PINX1, PIP4K2B, PIP4P1, PIP5K1A, PIP5K1B, PIP5KL1, PIRT, PISD, PITPNM2, PITRM1, PITX2, PITX3, PIWIL1, PKD1, PKD1L1, PKD1L2, PKM, PKMYT1, PKNOX1, PKP2, PKP4, PLA2G2F,
PLA2G4B, PLA2G4D, PLA2G4E, PLAAT1, PLAC8, PLAC9, PLAT, PLAUR, PLCB1, PLCD3, PLCG1, PLCG2, PLCH1, PLD1, PLD3, PLD4, PLD6, PLEC, PLEKHA4, PLEKHA7, PLEKHB1, PLEKHG2, PLEKHG3, PLEKHG4, PLEKHG7,
PLEKHH3, PLEKHM3, PLIN5, PLK2, PLK5, PLOD1, PLP1, PLPBP, PLPP1, PLRG1, PLSCR2, PLSCR4, PLXDC1, PLXNA3, PLXNB1, PLXNB2, PLXNB3, PLXNC1, PLXND1, PM20D1, PMEL, PMEPA1, PMM1, PMM2, PMS2,
PNKP, PNLIPRP2, PNMA2, PNMA5, PNMA8A, PNPLA3, PNPLA8, PNPO, PNRC2, POC1A, POC5, POFUT1, POFUT2, POFUT3, POGLUT1, POLA2, POLB, POLD1, POLD2, POLE, POLE4, POLI, POLM, POLR1A, POLR1B,
POLR1D, POLR1E, POLR2E, POLR2I, POLR2L, POLR3C, POLR3E, POLR3F, POLR3G, POLR3K, POLRMT, POM121L2, POMT1, POP4, POP5, POPDC3, POR, PORCN, POU2F1, POU2F2, POU2F3, POU4F1, PPARA, PPARGC1A, PPARGC1B,
PPAT, PPEF2, PPFIA1, PPFIA3, PPFIBP2, PPHLN1, PPIC, PPID, PPIE, PPIG, PPIL3, PPIL4, PPIL6, PPIP5K2, PPM1D, PPM1F, PPM1H, PPM1M, PPME1, PPOX, PPP1CB, PPP1R12A, PPP1R12B, PPP1R13B, PPP1R13L,
PPP1R14B, PPP1R15A, PPP1R16A, PPP1R16B, PPP1R1B, PPP1R2, PPP1R21, PPP1R35, PPP1R37, PPP1R3B, PPP1R3E, PPP1R9A, PPP2CA, PPP2R1B, PPP2R3B, PPP2R5B, PPP2R5C, PPP2R5D, PPP4R1, PPP5C, PPP6R1, PPP6R3, PPRC1, PPT1, PPT2,
PPTC7, PQBP1, PRAF2, PRAME, PRAP1, PRCD, PRCP, PRDM15, PRDM16, PRDM2, PRDX1, PRDX2, PRDX6, PRELID3B, PREPL, PRIMPOL, PRKAA1, PRKAB1, PRKAR1A, PRKAR2B, PRKCB, PRKCE, PRKCH, PRKCQ, PRKCZ,
PRKG1, PRKN, PRKRA, PRLR, PRMT1, PRMT2, PRMT8, PROCR, PRODH2, PROKR1, PROM1, PROP1, PROSER1, PROSER3, PROX1, PRPF18, PRPF31, PRPF4, PRPF40A, PRPF8, PRPH, PRPSAP2, PRR11, PRR14, PRR15,
PRR27, PRR3, PRR36, PRR5, PRR5L, PRRC1, PRRC2B, PRRG2, PRRT1, PRRT4, PRSS16, PRSS27, PRSS36, PRSS38, PRTG, PRTN3, PRXL2A, PSAP, PSD3, PSD4, PSEN1, PSEN2, PSG6, PSKH2, PSMA6,
PSMB10, PSMB3, PSMB4, PSMB5, PSMB6, PSMB8, PSMB9, PSMC1, PSMC2, PSMC5, PSMD10, PSMD11, PSMD2, PSMD4, PSMD6, PSMD7, PSME1, PSME3, PSME4, PSMF1, PSPH, PSPN, PSRC1, PSTPIP1, PTAFR,
PTEN, PTER, PTGES2, PTGR2, PTK2B, PTK6, PTMS, PTP4A2, PTPA, PTPN1, PTPN20, PTPN21, PTPN23, PTPN4, PTPRB, PTPRK, PTPRO, PTPRU, PUM1, PUM2, PUM3, PURG, PUS7L, PXN, PYCR1,
PYCR3, PYGO2, PYM1, PZP, QKI, QPCT, QSER1, QSOX1, QTGAL, QTRT2, R3HCC1, R3HCC1L, R3HDM1, RAB15, RAB1B, RAB23, RAB25, RAB26, RAB27B, RAB34, RAB38, RAB3C, RAB3D, RAB40B, RAB4A,
RAB4B, RAB5B, RAB5C, RAB9A, RABEP2, RABGAP1, RABGAP1L, RABGGTA, RAC1, RAD17, RAD23B, RAD51B, RAD52, RAD9A, RAD9B, RAE1, RAF1, RAI14, RALA, RALB, RALGDS, RALY, RAMAC, RAMP2, RANBP17,
RANGAP1, RAP2A, RAP2C, RAPGEF3, RAPGEFL1, RAPH1, RASAL1, RASAL2, RASAL3, RASEF, RASGEF1A, RASGEF1B, RASSF1, RASSF4, RASSF6, RASSF8, RAVER2, RBBP5, RBBP7, RBFOX3, RBIS, RBL1, RBL2, RBM18, RBM20,
RBM24, RBM26, RBM3, RBM33, RBM34, RBM39, RBM4, RBM43, RBM45, RBM47, RBMS1, RBP2, RBPJ, RC3H1, RCAN1, RCC2, RDH13, RDH14, RDH5, RDM1, RDX, RECQL4, RECQL5, REEP2, REEP5,
RELA, REM2, REPS1, RERE, RERG, RESF1, RETSAT, REV1, REXO4, REXO5, RFC2, RFC4, RFC5, RFFL, RFNG, RFPL2, RFPL3S, RFTN1, RFX1, RFX2, RFX4, RGL1, RGS12, RGS17, RGS20,
RGS5, RGS7, RGS9, RHBDD2, RHCE, RHEX, RHOBTB3, RHOT2, RIBC1, RIC8B, RIF1, RIGI, RIMOC1, RIN2, RIOK3, RIOX2, RIPK2, RIPK3, RIPOR1, RIPOR2, RIT1, RNASE9, RNASEL, RNASET2, RNF121,
RNF123, RNF135, RNF144B, RNF167, RNF182, RNF183, RNF186, RNF19A, RNF207, RNF213, RNF220, RNF222, RNF225, RNF31, RNF38, RNF40, RNF41, RNF43, RNF44, RNMT, RNPEP, RNPEPL1, RNPS1, RO60, ROCK2,
ROGDI, RP1, RP1L1, RPA3, RPF2, RPGR, RPGRIP1, RPH3AL, RPL10, RPL13, RPL18A, RPL23A, RPL26L1, RPL27, RPL28, RPL3, RPL36, RPL36A, RPL36A-HNRNPH2, RPL37, RPL38, RPL6, RPL7, RPL8, RPLP0,
RPP38, RPRML, RPS12, RPS16, RPS18, RPS20, RPS24, RPS25, RPS6KA1, RPS6KB1, RPS7, RRAGA, RRAS, RREB1, RRM1, RRM2B, RRP12, RSL24D1, RSPH1, RSPH4A, RSPH6A, RSPH9, RSRC2, RTBDN, RTEL1,
RTEL1-TNFRSF6B, RTF1, RTKN, RTL5, RTL8A, RTL9, RTN2, RTN3, RTN4, RTN4R, RTN4RL1, RTP1, RTTN, RUBCN, RUFY1, RUFY3, RUNDC3A, RUNX1, RUNX1T1, RUNX2, RUSF1, RWDD2B, RXRA, RYR2, RYR3,
S100A1, S100A13, S100A16, S100A4, S100A6, SACK1E, SACK1H, SACS, SAFB2, SAMD11, SAMD12, SAMD3, SAMD4A, SAMD4B, SAMTOR, SAR1A, SARAF, SARNP, SARS2, SART3, SASH1, SATB1, SAXO4, SAXO5, SBF2,
SBK1, SBNO1, SCAF11, SCAMP1, SCAMP2, SCAMP5, SCAPER, SCARB1, SCFD1, SCGB1D2, SCGB3A1, SCN3B, SCN7A, SCN8A, SCN9A, SCNM1, SCOC, SCP2, SCPEP1, SCRN3, SCUBE1, SCYL1, SCYL3, SDC2, SDC3,
SDCBP2, SDF2, SDHA, SDHC, SDK1, SEC13, SEC14L1, SEC14L6, SEC22A, SEC22B, SEC23B, SEC23IP, SEC24D, SEC31A, SEC62, SECISBP2L, SECTM1, SEH1L, SEL1L3, SELENBP1, SELENOF, SELENOM, SEMA3A, SEMA3B, SEMA3C,
SEMA3G, SEMA4A, SEMA4B, SEMA4C, SEMA4D, SEMA4G, SEMA5B, SEMA6A, SENP1, SENP3, SENP8, SEPTIN1, SEPTIN11, SEPTIN2, SEPTIN5, SEPTIN7, SEPTIN8, SEPTIN9, SERAC1, SERF2, SERGEF, SERINC4, SERP1, SERPINA1, SERPINA4,
SERPINA5, SERPINA7, SERPINB1, SERPINB6, SERPINB8, SERPINF1, SERPINI1, SERTAD3, SESN1, SESTD1, SET, SETD1A, SETD7, SETDB1, SETX, SF3A2, SF3A3, SF3B3, SF3B5, SFI1, SFR1, SFRP1, SFT2D2, SFXN4, SGCA,
SGPP2, SGSH, SGSM2, SGTA, SH2B1, SH2B2, SH2D1A, SH2D4A, SH2D5, SH3BGR, SH3BP1, SH3BP2, SH3BP4, SH3BP5, SH3D19, SH3GL1, SH3GLB1, SH3GLB2, SH3KBP1, SH3RF1, SH3TC1, SHANK3, SHISA3, SHISAL2B, SHKBP1,
SHLD1, SHLD2, SHMT1, SHMT2, SHROOM3, SHTN1, SIGIRR, SIGLEC1, SIGLEC7, SIK3, SIKE1, SIL1, SIM1, SIN3A, SINHCAF, SIPA1L1, SIPA1L3, SIRAL2, SIRT1, SIRT2, SIRT6, SKA2, SKA3, SKAP2, SKI,
SKIC2, SKIDA1, SKP1, SKP2, SLA, SLA2, SLAIN2, SLC11A2, SLC12A6, SLC13A4, SLC14A1, SLC16A1, SLC16A2, SLC16A3, SLC16A6, SLC16A9, SLC17A2, SLC17A7, SLC19A1, SLC19A2, SLC1A3, SLC20A2, SLC22A23, SLC24A1, SLC25A10,
SLC25A11, SLC25A19, SLC25A21, SLC25A23, SLC25A25, SLC25A28, SLC25A3, SLC25A30, SLC25A34, SLC25A37, SLC25A4, SLC25A51, SLC26A11, SLC26A4, SLC27A1, SLC27A4, SLC27A5, SLC27A6, SLC29A1, SLC29A2, SLC2A12, SLC2A13, SLC2A2, SLC2A4, SLC2A5,
SLC30A10, SLC31A2, SLC33A1, SLC35A3, SLC35A4, SLC35A5, SLC35C1, SLC35D1, SLC35D3, SLC35D4, SLC35E1, SLC35E4, SLC35F4, SLC36A3, SLC36A4, SLC37A3, SLC38A10, SLC38A11, SLC38A2, SLC38A5, SLC38A7, SLC38A8, SLC39A13, SLC39A2, SLC39A3,
SLC39A6, SLC39A8, SLC41A1, SLC44A1, SLC44A2, SLC44A3, SLC45A4, SLC46A1, SLC47A1, SLC48A1, SLC4A1AP, SLC4A3, SLC4A8, SLC50A1, SLC52A3, SLC5A12, SLC5A5, SLC5A6, SLC5A9, SLC60A1, SLC60A2, SLC66A2, SLC67A1-AS, SLC68A1, SLC6A1,
SLC6A11, SLC6A13, SLC6A16, SLC6A2, SLC6A4, SLC6A8, SLC6A9, SLC71A2, SLC75A1, SLC7A10, SLC7A6OS, SLC7A7, SLC8A2, SLC9A1, SLC9A6, SLC9B1, SLCO2B1, SLCO4C1, SLCO5A1, SLFN5, SLK, SLX9, SMAD1, SMAD2, SMAD3,
SMAD4, SMAD7, SMARCA1, SMARCA2, SMARCA4, SMARCC2, SMARCD1, SMARCD2, SMARCD3, SMC1A, SMG6, SMG7, SMG8, SMG9, SMIM10L1, SMIM12, SMIM13, SMIM14, SMIM2, SMIM20, SMIM31, SMIM36, SMIM5, SMNDC1, SMO,
SMOC1, SMPD2, SMPDL3A, SMPDL3B, SMTN, SMYD3, SNAP47, SNAPC3, SNAPIN, SNCA, SNCAIP, SND1, SNF8, SNRNP25, SNRNP35, SNRNP48, SNRNP70, SNRPA, SNRPC, SNRPD3, SNTB1, SNUPN, SNX10, SNX12, SNX16,
SNX17, SNX19, SNX2, SNX24, SNX25, SNX29, SNX5, SNX6, SOCS6, SOD2, SON, SORBS2, SOS1, SOS2, SOWAHD, SOX10, SOX2, SOX30, SOX7, SOX8, SP1, SP140, SP2, SPAG1, SPAG4,
SPAG5, SPAG8, SPAG9, SPARC, SPARCL1, SPATA17, SPATA24, SPATA2L, SPATA3, SPATA4, SPATC1L, SPATS2L, SPDYE4, SPECC1, SPEF2, SPEG, SPG11, SPG7, SPICE1, SPINK1, SPIRE1, SPIRE2, SPMIP6, SPNS1, SPON2,
SPOP, SPOUT1, SPPL2B, SPRED2, SPRED3, SPRR1B, SPRR2E, SPRTN, SPRY1, SPRYD7, SPSB1, SPTAN1, SPTBN1, SPTBN2, SPTBN4, SPTLC3, SQSTM1, SRC, SRCAP, SRCIN1, SREBF1, SREK1, SRI, SRM, SRP19,
SRP9, SRPK2, SRPRA, SRRM1, SRRM2, SRRM3, SRRM5, SRRT, SRSF1, SRSF11, SRSF4, SRSF5, SRSF6, SRSF9, SRXN1, SS18L2, SSB, SSBP1, SSBP2, SSBP3, SSBP4, SSC4D, SSH1, SSPN, SSTR2,
SSX2IP, ST3GAL1, ST3GAL4, ST3GAL6, ST6GALNAC2, ST6GALNAC6, ST7, ST7L, STAB1, STAG2, STAG3, STAM, STAMBPL1, STAR, STARD13, STARD4, STAT2, STAT3, STAT4, STAT5A, STAT5B, STAT6, STAU2, STC2, STEAP1,
STING1, STK11IP, STK17A, STK17B, STK32A, STK32C, STK33, STK36, STK38, STK40, STMN1, STMN3, STN1, STOX1, STPG1, STRA6, STRADA, STRAP, STRBP, STRIP1, STRN4, STT3A, STUM, STX11, STX16,
STX16-NPEPL1, STX17, STX4, STX6, STX7, STX8, STXBP3, STXBP4, STXBP5L, STYK1, STYX, SUCO, SUFU, SUGP1, SUGT1, SULF1, SULF2, SULT1A1, SULT1C2, SULT1C3, SULT4A1, SULT6B1, SUN2, SUPT5H, SUPT7L,
SUSD4, SVIL, SWI5, SWSAP1, SYBU, SYCE1L, SYCE2, SYCE3, SYDE2, SYF2, SYMPK, SYN2, SYN3, SYNC, SYNE1, SYNGAP1, SYNGR2, SYNGR3, SYNJ2, SYNM, SYT12, SYT14, SYT16, SYT17, SYT7,
SYT9, SYTL1, SYTL4, SZT2, TAAR8, TAB1, TAB3, TACC1, TACC2, TACC3, TACO1, TAF12, TAF1D, TAF3, TAF4, TAF5L, TAF9, TAF9B, TAFA1, TAFA2, TALDO1, TANC1, TAOK2, TAOK3, TAPT1,
TARDBP, TARS1, TARS2, TARS3, TAS2R3, TAS2R39, TASOR2, TATDN2, TATDN3, TBC1D1, TBC1D10A, TBC1D10B, TBC1D19, TBC1D2, TBC1D22A, TBC1D22B, TBC1D28, TBC1D2B, TBC1D30, TBC1D32, TBC1D9, TBCB, TBCCD1, TBCD, TBCK,
TBK1, TBKBP1, TBL1XR1, TBL3, TBR1, TBX18, TBX4, TBX6, TC2N, TCAIM, TCEA2, TCEANC2, TCF12, TCF19, TCF3, TCF4, TCF7L2, TCHP, TCIRG1, TCP1, TDG, TDP1, TDRKH, TEC, TECPR1,
TECPR2, TEDC1, TEKT5, TENT4A, TENT5C, TEP1, TESK1, TEX2, TEX261, TEX38, TFDP1, TFPI2, TFPT, TFRC, TGFB1, TGIF1, TGS1, THAP1, THAP10, THAP2, THAP5, THAP7, THBS1, THBS3, THEM4,
THOC1, THRA, THRB, THSD4, THTPA, TIA1, TIAL1, TIAM1, TIAM2, TIE1, TIGD1, TIGD6, TIMM10, TIMM13, TIMM17B, TIMM29, TIMM44, TIMP2, TIMP3, TINAGL1, TIPARP, TIPE1, TIPE2, TIPRL, TJP1,
TJP3, TK2, TLCD2, TLCD4, TLCD4-RWDD3, TLCD5, TLDC2, TLE3, TLE4, TLE5, TLK1, TLN1, TLX3, TM2D1, TM7SF3, TM9SF1, TM9SF3, TM9SF4, TMBIM6, TMC4, TMC5, TMCC2, TMCC3, TMCO2, TMED1,
TMED10, TMED2, TMEFF2, TMEM100, TMEM101, TMEM102, TMEM106B, TMEM106C, TMEM108, TMEM11, TMEM116, TMEM123, TMEM127, TMEM129, TMEM130, TMEM138, TMEM145, TMEM150B, TMEM150C, TMEM161B, TMEM163, TMEM165, TMEM174, TMEM179B, TMEM18,
TMEM186, TMEM200C, TMEM204, TMEM205, TMEM214, TMEM217, TMEM222, TMEM230, TMEM233, TMEM234, TMEM235, TMEM237, TMEM238, TMEM245, TMEM248, TMEM260, TMEM263, TMEM266, TMEM269, TMEM272, TMEM33, TMEM35B, TMEM39A, TMEM41A, TMEM50B,
TMEM52, TMEM53, TMEM54, TMEM59, TMEM62, TMEM63A, TMEM63B, TMEM68, TMEM69, TMEM71, TMEM78, TMEM79, TMEM82, TMEM86A, TMEM8B, TMEM9, TMEM91, TMEM95, TMLHE, TMOD2, TMPRSS2, TMPRSS4, TMSB15A, TMSB15B, TMT1A,
TMTC1, TMX3, TNFAIP3, TNFRSF10A, TNFRSF10B, TNFRSF13C, TNFRSF1A, TNFRSF21, TNFRSF8, TNFSF13, TNIK, TNIP1, TNKS, TNN, TNNC1, TNNI1, TNNT2, TNNT3, TNPO1, TNPO2, TNRC6A, TNRC6C, TNS1, TNS2, TNS4,
TNXB, TOB2, TOM1L1, TOM1L2, TOMM40L, TOMM70, TOP2A, TOP3B, TOR1AIP1, TOR3A, TOR4A, TOX3, TP53, TP53BP1, TP53BP2, TP53I11, TP53I13, TP53TG5, TP73, TPCN1, TPD52L1, TPD52L2, TPM1, TPM3, TPM4,
TPR, TPRA1, TPRN, TPST1, TPST2, TRABD, TRABD2A, TRADD, TRAF3IP3, TRAF4, TRAFD1, TRAIP, TRAJ31, TRAJ41, TRAJ42, TRAJ44, TRAJ46, TRAJ47, TRAPPC10, TRAPPC11, TRAPPC2, TRAPPC2B, TRAPPC3, TRAPPC4, TRAPPC5,
TRAPPC9, TRAV9-2, TRBV29-1, TRDJ1, TRDMT1, TRDN, TRERF1, TREX1, TREX2, TRIB1, TRIM15, TRIM16, TRIM24, TRIM25, TRIM29, TRIM37, TRIM39, TRIM41, TRIM45, TRIM56, TRIM59, TRIM66, TRIM69, TRIM7, TRIM8,
TRIML1, TRIO, TRIP10, TRIP4, TRMO, TRMT10B, TRMT11, TRMT44, TRMT6, TRMT61B, TRMU, TRNAU1AP, TRPC4, TRPC7, TRPM3, TRPS1, TRPV6, TRUB1, TSACC, TSC22D1, TSC22D2, TSC22D3, TSEN34, TSGA10, TSHR,
TSKU, TSLIG3B, TSLIG3C, TSNARE1, TSNAXIP1, TSPAN1, TSPAN10, TSPAN14, TSPAN15, TSPAN18, TSPAN2, TSPAN31, TSPAN33, TSPAN4, TSPAN6, TSR3, TSSK3, TSSK4, TSTD1, TSTD2, TTC17, TTC19, TTC23, TTC23L, TTC27,
TTC29, TTC3, TTC32, TTC7A, TTC7B, TTC9, TTI2, TTLL1, TTLL12, TTLL13, TTLL3, TTLL5, TTYH1, TTYH2, TUBA1A, TUBB2B, TUBB8, TUBGCP3, TUBGCP4, TUBGCP6, TUFM, TUFT1, TUNAR, TUT4, TWF1,
TWF2, TXLNB, TXN, TXN2, TXNDC12, TXNDC17, TXNIP, TXNL4B, TXNRD1, TYSND1, TYW1, TYW5, TZMP1, UAP1, UBA1, UBA2, UBA5, UBA7, UBAC1, UBAC2, UBAP1L, UBAP2, UBB, UBC, UBE2B,
UBE2D3, UBE2E1, UBE2F, UBE2G2, UBE2H, UBE2I, UBE2J1, UBE2L5, UBE2O, UBE2U, UBE2V2, UBE3C, UBE3D, UBFD1, UBL3, UBL5, UBL7, UBN1, UBN2, UBR1, UBR4, UBXN11, UBXN6, UCHL5, UCKL1,
UCN3, UCP2, UFC1, UFSP2, UIMC1, ULK2, ULK3, UNC5A, UNC5CL, UNC93B1, UNK, UPF1, UPK1A, UPRT, UQCC5, UQCC6, UQCR10, UQCRC1, UQCRC2, UQCRQ, URGCP, URI1, URM1, UROD, USE1,
USF3, USHBP1, USP11, USP14, USP15, USP19, USP2, USP20, USP21, USP22, USP24, USP30, USP32, USP36, USP4, USP44, USP45, USP47, USP48, USP53, USP54, USP6NL, USP7, USP8, USP9X,
UTP11, UTP15, UTP18, UTP25, UTP4, UTP6, UTRN, VAC14, VAMP1, VAMP4, VANGL1, VARS1, VASH1, VAT1L, VAV1, VCAN, VCF1, VCL, VCPIP1, VDAC1, VDAC3, VDR, VEGFA, VEZT, VGLL4,
VIL1, VIPR1, VMAC, VPS11, VPS13B, VPS13C, VPS13D, VPS25, VPS26C, VPS29, VPS33A, VPS35L, VPS37C, VPS45, VPS50, VPS51, VPS72, VPS8, VPS9D1, VRK3, VSIG1, VSIG10, VSIR, VTI1A, VTI1B,
VWA2, VWA5B2, VWA7, VWDE, WASF2, WBP11, WBP1L, WBP4, WDFY4, WDR1, WDR11, WDR24, WDR27, WDR36, WDR37, WDR45B, WDR48, WDR49, WDR59, WDR5B, WDR6, WDR62, WDR64, WDR70, WDR73,
WDR74, WDR77, WDR81, WDR89, WDR90, WEE1, WFS1, WHAMM, WIPF2, WIPF3, WLS, WNT1, WNT11, WNT5A, WNT7B, WRAP53, WSCD1, WSCD2, WTAP, WWC1, WWP2, WWTR1, XIAP, XKR6, XKR9,
XPC, XPNPEP1, XPNPEP3, XPO6, XPR1, XRCC5, XYLT2, YAF2, YARS1, YARS2, YBEY, YBX1, YES1, YIPF2, YIPF4, YIPF5, YIPF6, YJU2, YLPM1, YME1L1, YWHAH, ZAP70, ZBBX, ZBED3, ZBED6,
ZBTB1, ZBTB16, ZBTB17, ZBTB20, ZBTB25, ZBTB32, ZBTB35, ZBTB40, ZBTB43, ZBTB45, ZBTB8B, ZC2HC1C, ZC3H10, ZC3H11A, ZC3H12A, ZC3H12C, ZC3H13, ZC3H4, ZC3H6, ZC3HAV1, ZCCHC2, ZCCHC4, ZCCHC8, ZCWPW1, ZDHHC1,
ZDHHC11, ZDHHC12, ZDHHC14, ZDHHC16, ZDHHC3, ZDHHC5, ZDHHC6, ZDHHC8, ZEB1, ZER1, ZFAND1, ZFAND4, ZFAND6, ZFAT, ZFC3H1, ZFHX2, ZFP36L1, ZFP36L2, ZFP64, ZFTRAF1, ZFX, ZFYVE1, ZFYVE21, ZFYVE27, ZFYVE28,
ZFYVE9, ZGLP1, ZHX1, ZHX1-C8orf76, ZHX2, ZIC2, ZIC4, ZKSCAN1, ZKSCAN2, ZMPSTE24, ZMYM1, ZMYM2, ZMYM4, ZMYND10, ZMYND11, ZMYND19, ZNF100, ZNF136, ZNF142, ZNF143, ZNF155, ZNF181, ZNF184, ZNF20, ZNF205,
ZNF211, ZNF213, ZNF217, ZNF223, ZNF224, ZNF225, ZNF227, ZNF232, ZNF235, ZNF236, ZNF251, ZNF260, ZNF263, ZNF276, ZNF280B, ZNF280D, ZNF283, ZNF284, ZNF286A, ZNF286B, ZNF3, ZNF302, ZNF318, ZNF319, ZNF331,
ZNF337, ZNF343, ZNF345, ZNF346, ZNF365, ZNF384, ZNF385D, ZNF398, ZNF404, ZNF418, ZNF420, ZNF431, ZNF44, ZNF442, ZNF445, ZNF45, ZNF461, ZNF462, ZNF483, ZNF500, ZNF511, ZNF529, ZNF530, ZNF532, ZNF544,
ZNF546, ZNF564, ZNF567, ZNF568, ZNF569, ZNF570, ZNF574, ZNF576, ZNF579, ZNF580, ZNF581, ZNF585A, ZNF585B, ZNF597, ZNF598, ZNF607, ZNF609, ZNF616, ZNF629, ZNF638, ZNF641, ZNF655, ZNF674, ZNF675, ZNF680,
ZNF684, ZNF687, ZNF689, ZNF706, ZNF709, ZNF710, ZNF721, ZNF724, ZNF736, ZNF75A, ZNF75D, ZNF771, ZNF773, ZNF774, ZNF776, ZNF780A, ZNF790, ZNF793, ZNF800, ZNF804B, ZNF808, ZNF821, ZNF823, ZNF83, ZNF830,
ZNF836, ZNF84, ZNF843, ZNF85, ZNF879, ZNG1A, ZNG1C, ZNG1E, ZNHIT6, ZRANB1, ZRANB2, ZRANB3, ZRSR2, ZSCAN12, ZSCAN18, ZSCAN2, ZSCAN20, ZSCAN29, ZSCAN32, ZSCAN5A, ZSWIM7, ZSWIM9, ZZZ3

Transcription factor: SCRT1 (scratch family transcriptional repressor 1)
